# proventriculus

Organism: Homo sapiens
Source: Harmonizome dataset TISSUES Text-mining Tissue Protein Expression Evidence Scores
Set type: tissue
Association: protein-tissue associations from automated text-mining of biomedical literature
Measurement: association by text-mining

1: The glandular or true stomach of a bird that is situated between the crop and gizzard. 2: A muscular dilatation of the foregut in most mandibulate insects that is armed internally with chitinous teeth or plates for triturating food. 3: The thin-walled sac in front of the gizzard of an earthworm. (BRENDA Tissue and Enzyme Source Ontology, BTO_0001136)

Genes (97):
- GRP (gastrin releasing peptide)
- GHRL (ghrelin and obestatin prepropeptide)
- GHSR (growth hormone secretagogue receptor)
- MLN (motilin)
- NTS (neurotensin)
- FBF1 (Fas binding factor 1)
- GAST (gastrin)
- SST (somatostatin)
- PPY (pancreatic polypeptide)
- MLNR (motilin receptor)
- MNX1 (motor neuron and pancreas homeobox 1)
- GCG (glucagon)
- LYNX1 (Ly6/neurotoxin 1)
- CHRFAM7A (CHRNA7 (exons 5-10) and FAM7A (exons A-E) fusion)
- CTSC (cathepsin C)
- KLF7 (KLF transcription factor 7)
- IFITM1 (interferon induced transmembrane protein 1)
- TST (thiosulfate sulfurtransferase)
- GGA1 (golgi associated, gamma adaptin ear containing, ARF binding protein 1)
- ALB (albumin)
- VIP (vasoactive intestinal peptide)
- GOT1 (glutamic-oxaloacetic transaminase 1)
- GALNT12 (polypeptide N-acetylgalactosaminyltransferase 12)
- SLC15A4 (solute carrier family 15 member 4)
- NOTCH1 (notch receptor 1)
- GOT2 (glutamic-oxaloacetic transaminase 2)
- GAL (galanin and GMAP prepropeptide)
- CA5A (carbonic anhydrase 5A)
- PGC (progastricsin)
- ST6GALNAC1 (ST6 N-acetylgalactosaminide alpha-2,6-sialyltransferase 1)
- PGA3 (pepsinogen A3)
- PGA4 (pepsinogen A4)
- FKBP10 (FKBP prolyl isomerase 10)
- TFF2 (trefoil factor 2)
- AFM (afamin)
- TAC1 (tachykinin precursor 1)
- HSD11B2 (hydroxysteroid 11-beta dehydrogenase 2)
- SCGB2A1 (secretoglobin family 2A member 1)
- SELENOW (selenoprotein W)
- APP (amyloid beta precursor protein)
- ALPP (alkaline phosphatase, placental)
- SCGB2A2 (secretoglobin family 2A member 2)
- COIL (coilin)
- PNLIP (pancreatic lipase)
- CBARP (CACN subunit beta associated regulatory protein)
- WNT5A (Wnt family member 5A)
- ALPG (alkaline phosphatase, germ cell)
- ALPL (alkaline phosphatase, biomineralization associated)
- DNAJC5 (DnaJ heat shock protein family (Hsp40) member C5)
- ALAD (aminolevulinate dehydratase)
- CA5B (carbonic anhydrase 5B)
- PAF1 (PAF1 component of Paf1/RNA polymerase II complex)
- MEGF6 (multiple EGF like domains 6)
- ELL (elongation factor for RNA polymerase II)
- FGF10 (fibroblast growth factor 10)
- CDH3 (cadherin 3)
- UCN3 (urocortin 3)
- BOC (BOC cell adhesion associated, oncogene regulated)
- HM13 (histocompatibility minor 13)
- P4HTM (prolyl 4-hydroxylase, transmembrane)
- PRDM1 (PR/SET domain 1)
- RSPO1 (R-spondin 1)
- DBN1 (drebrin 1)
- HRH2 (histamine receptor H2)
- TAS1R3 (taste 1 receptor member 3)
- CGB7 (chorionic gonadotropin subunit beta 7)
- CGB5 (chorionic gonadotropin subunit beta 5)
- CA14 (carbonic anhydrase 14)
- CA8 (carbonic anhydrase 8 (inactive))
- CHGA (chromogranin A)
- CGB3 (chorionic gonadotropin subunit beta 3)
- CGB8 (chorionic gonadotropin subunit beta 8)
- ARF1 (ARF GTPase 1)
- CHIT1 (chitinase 1)
- FAT1 (FAT atypical cadherin 1)
- DDC (dopa decarboxylase)
- RAB3D (RAB3D, member RAS oncogene family)
- PAM (peptidylglycine alpha-amidating monooxygenase)
- CA6 (carbonic anhydrase 6)
- CA7 (carbonic anhydrase 7)
- SHH (sonic hedgehog signaling molecule)
- CA12 (carbonic anhydrase 12)
- GCGR (glucagon receptor)
- BBS2 (Bardet-Biedl syndrome 2)
- OSR1 (odd-skipped related transcription factor 1)
- AQP4 (aquaporin 4)
- PYY (peptide YY)
- CHGB (chromogranin B)
- XPA (XPA, DNA damage recognition and repair factor)
- ADCYAP1 (adenylate cyclase activating polypeptide 1)
- NUMB (NUMB endocytic adaptor protein)
- FGFR1 (fibroblast growth factor receptor 1)
- CA13 (carbonic anhydrase 13)
- SERPINA5 (serpin family A member 5)
- ERVW-1 (endogenous retrovirus group W member 1, envelope)
- POLI (DNA polymerase iota)
- NDUFA5 (NADH:ubiquinone oxidoreductase subunit A5)
